18535662-TableS1b
Homo sapiens, Harmonizome dataset GeneSigDB Published Gene Signatures

Study: PMID:18535662
Link: http://genesigdb.org/genesigdb/signaturedetail.jsp?signatureId=18535662-TableS1b
Set type: PubMedID
Association: gene-PubMedID associations by PubMedID of publication reporting gene signature
Measurement: association by data aggregation

Genes (527):
AARSD1, ABCF1, ABHD17C, ACAT2, ACP1, ACRV1, ACTN4, ADCY7, ADRB2, ADSS2, AFMID, AIMP1, AK2, AKAP11, AKR1B1, ALDH6A1, ANKRD40, ANP32A, APPBP2, APRT, ARC, ARID3A, ASF1A, ATG7, ATIC,
ATP5F1B, ATP5F1C, ATP5MC1, ATP5MJ, ATP5PD, ATXN7L1, BANF1, BAP1, BCCIP, BCL2L10, BCLAF1, BEX1, BIRC5, BLMH, BORA, BRCA2, C19orf47, C1orf116, C1QBP, CA2, CACYBP, CALML5, CALY, CBLIF, CBX3,
CBX5, CCAR1, CCDC38, CCDC50, CCNE1, CCT2, CCT3, CCT5, CCT7, CD68, CDAN1, CDC25A, CDC26, CDC5L, CDCA2, CDCA3, CDCA7, CDK1, CDK2, CDK4, CEBPZ, CENPS, CETN2, CETN3, CHCHD3,
CHCHD4, CHGA, CIRBP, CISD1, CKS2, CLNS1A, COA3, COL18A1, COQ7, COX5A, COX7A2, CRMP1, CSK, CSNK2A1, CTCF, CUL4B, CWC15, CYC1, CYCS, CYP4F8, DCPS, DCTPP1, DDA1, DDX18, DDX21,
DDX27, DDX39A, DEK, DHX58, DIAPH3, DKC1, DLG3, DNAJA1, DNAJC15, DNAJC19, DNAJC2, DNAJC8, DPH3, DPM1, DPY30, DTYMK, DUT, DYNLRB2, EBNA1BP2, EBPL, ECE1, ECHS1, EDN1, EEF1G, EFTUD2,
EHD4, EIF1B, EIF3B, EIF3F, EIF3G, EIF3K, EIF4A3, EIF4G2, ELOB, EMB, ENKD1, ENO1, ENO3, EPOR, ETFA, ETS1, EXO1, EXOSC8, FABP5, FAM120A, FAM13B, FASN, FBL, FHL1, FKBP1A,
FKBP3, FKBP4, FLT1, FMC1, FUBP1, G6PD, GANAB, GART, GAS1, GCAT, GCSH, GEMIN5, GGTA1P, GNL3, GOSR1, GOT1, GSPT1, GSTM1, GUK1, H2AC4, H2AJ, HDAC2, HDGF, HIKESHI, HINT1,
HIPK3, HLA-A, HLA-DMB, HMGA1, HMGB1, HMGB2, HMGB3, HMGN1, HMMR, HNRNPA1, HNRNPA2B1, HNRNPAB, HNRNPC, HNRNPDL, HNRNPH1, HNRNPU, HSP90AA1, HSP90AB1, HSPA14, HSPA8, HSPB7, HSPD1, HSPE1, HSPH1, IDH2,
IFI30, IFITM3, IFRD2, IGFBP2, IGFBP4, IL10RA, IL13RA1, ILF3, IMP4, IMPDH2, ING5, INTS5, IQGAP2, IRX3, ISYNA1, ITGB1, JUP, KARS1, KAT2A, KAT5, KDM1A, KDM1B, KIZ, KRT36, LARP1,
LAS1L, LCE1F, LDHB, LETM1, LIAS, LOC102288414, LRIG1, LRRC1, LSM3, LSM6, LUC7L3, LYAR, LYPD6B, MACF1, MACROH2A1, MAGOH, MAIP1, MAK16, MAPK3, MATN4, MBD4, MCM3, MCM3AP, MELK, METAP1,
METTL5, METTL9, MEX3A, MFAP5, MIF, MLEC, MLF1, MPHOSPH10, MRFAP1, MRPL1, MRPL12, MRPL13, MRPL15, MRPL21, MRPL28, MRPL30, MRPL45, MRPL50, MRPL52, MRPL53, MRPS16, MRPS17, MRPS33, MRPS35, MRTO4,
MTAP, MTDH, MYBBP1A, NAA10, NAA40, NACA, NAP1L1, NASP, NDE1, NDUFA10, NDUFAB1, NDUFB10, NDUFB4, NDUFB5, NDUFS6, NFYB, NHP2, NIFK, NIPBL, NME1, NME6, NNAT, NOL7, NOL8, NOLC1,
NOP16, NOP58, NOP9, NPDC1, NPM1, NR3C2, NSMCE4A, NSUN2, NUB1, NUCLEOLIN, NUDC, NUDT2, NUMA1, NUMBL, NUP43, NUP54, ODC1, ORAI1, ORC2, OTUD4, OXNAD1, P3H2, PA2G4, PABPC1, PARK7,
PCBP1, PCLAF, PCNA, PCNT, PCSK2, PCYT2, PDAP1, PDZD9, PFDN6, PGM1, PHF5A, PKIG, PLEKHA5, PLEKHA6, PNCK, PNN, POLD3, POLDIP2, POLE3, POLE4, POLR1B, POLR1E, POLR2F, POLR2M, POR,
PPA2, PPID, PPIL1, PPM1G, PPP1R7, PRC1, PRDX3, PRDX6, PRIM1, PRIM2, PRKAA1, PRMT1, PRPF31, PSAT1, PSIP1, PSMA1, PSMA7, PSMB10, PSMB5, PSMC4, PSMD4, PSME3, PSMG2, PSPC1, PTER,
PUM3, PWP1, RAB11FIP1, RABGGTA, RABGGTB, RAD54L, RAN, RANBP1, RARG, RBM10, RBM14, RBM28, RBM8A, RCC1, RINT1, RNASEH2A, RNF121, RNF168, RNPS1, RPA2, RPA3, RPL10A, RPL11, RPL22, RPL35A,
RPL36AL, RPL37A, RPL38, RPL6, RPL8, RPS11, RPS19BP1, RPS24, RPS25, RPS27L, RUVBL2, SAP18, SCAMP3, SDHA, SDHAF1, SDHD, SEC23A, SEPHS1, SEPTIN11, SERBP1, SERTAD3, SF3A3, SF3B2, SF3B4, SFPQ,
SFXN1, SHMT1, SHMT2, SIN3A, SIRPA, SIVA1, SLC16A2, SLC25A13, SLC25A5, SLC28A3, SLC29A1, SLC38A1, SLC4A3, SLU7, SMARCA5, SMC1A, SMC2, SMC4, SMC6, SMS, SMYD2, SNAP47, SNRNP40, SNRPB, SNRPD1,
SNRPF, SOCS5, SOD1, SOD2, SPCS2, SRCAP, SRM, SRRM1, SRRM2, SRSF10, SRSF3, SRSF9, SSB, SSBP1, SSRP1, ST3GAL6, ST8SIA4, STARD7, STRA13, STRAP, SUB1, SUCLG2, SULT1B1, SUPT20H, SUV39H1,
SYNJ2, TAGLN, TAMM41, TCEA1, TCERG1, TCOF1, TFRC, THOC7, THYN1, TKT, TNFAIP1, TOMM20, TOMM20L, TOMM22, TOMM5, TOMM7, TOP2A, TP53, TPM3, TPX2, TRA2B, TRIM28, TSNAX, TUFM, TXN,
TXN2, TXNL4A, U2SURP, UBE2I, UBE2S, UBL3, UBQLN2, UCHL3, UCHL5, UQCRB, USP10, USP36, UTP11, UTP4, VKORC1L1, WDR43, WDR46, WDR5, WDR75, WNT3A, WWTR1, XPO1, YBX3, YTHDC1, ZNF706,
ZNRD2, ZP3
